# protein phosphatase type 2A complex

Organism: Candida dubliniensis CD36
Source: Gene Ontology annotations
Aspect: cellular component
Evidence codes: IEA electronic annotation

A protein complex that has protein serine/threonine phosphatase activity that is polycation-stimulated (PCS), being directly stimulated by protamine, polylysine, or histone H1; it constitutes a subclass of several enzymes activated by different histones and polylysine, and consists of catalytic, scaffolding, and regulatory subunits. The catalytic and scaffolding subunits form the core enzyme, and the holoenzyme also includes the regulatory subunit.

Genes annotated directly (1):
- RTS1 (protein phosphatase 2A regulatory subunit): part of, IEA

Identifier: GO:0000159
Synonyms: PP2A complex
Parent terms: is a protein serine/threonine phosphatase complex
